Organism: Homo sapiens
Source: Enrichr library PFOCR Pathways 2023
Set type: genes read from a pathway figure of a published paper
Resource: https://pfocr.wikipathways.org/

Genes (9):
ADRA1A CCND2 E2F2 FOS HDAC4 MYH7 PRKG1 SRF TRIM33

Set: PMC5751231 F7
Study: PMC5751231
